Vascular Smooth Muscle (id:617)
Homo sapiens, Enrichr library HuBMAP ASCT plus B augmented w RNAseq Coexpression

Set type: marker genes of a cell type
Resource: https://hubmapconsortium.github.io/ccf-asct-reporter/

Genes (104):
- ACTA2 (actin alpha 2, smooth muscle)
- ADAMTS9 (ADAM metallopeptidase with thrombospondin type 1 motif 9)
- ADCY5 (adenylate cyclase 5)
- ADGRL2 (adhesion G protein-coupled receptor L2)
- ANGPTL2 (angiopoietin like 2)
- ANK2 (ankyrin 2)
- ANTXR1 (ANTXR cell adhesion molecule 1)
- ATP1A2 (ATPase Na+/K+ transporting subunit alpha 2)
- BGN (biglycan)
- BOC (BOC cell adhesion associated, oncogene regulated)
- CACNA2D1 (calcium voltage-gated channel auxiliary subunit alpha2delta 1)
- CCDC3 (coiled-coil domain containing 3)
- CDH11 (cadherin 11)
- CDR1 (cerebellar degeneration related 1)
- COL14A1 (collagen type XIV alpha 1 chain)
- COL16A1 (collagen type XVI alpha 1 chain)
- COL1A2 (collagen type I alpha 2 chain)
- COL21A1 (collagen type XXI alpha 1 chain)
- COL3A1 (collagen type III alpha 1 chain)
- COL4A1 (collagen type IV alpha 1 chain)
- COL4A2 (collagen type IV alpha 2 chain)
- CPE (carboxypeptidase E)
- CRYAB (crystallin alpha B)
- CXCL12 (C-X-C motif chemokine ligand 12)
- DAAM2 (dishevelled associated activator of morphogenesis 2)
- DCLK1 (doublecortin like kinase 1)
- DOK5 (docking protein 5)
- DPYSL3 (dihydropyrimidinase like 3)
- EDNRA (endothelin receptor type A)
- EFS (embryonal Fyn-associated substrate)
- ELN (elastin)
- EML1 (EMAP like 1)
- FAM13C (family with sequence similarity 13 member C)
- FBXL7 (F-box and leucine rich repeat protein 7)
- FIBIN (fin bud initiation factor homolog)
- FRZB (frizzled related protein)
- GFRA1 (GDNF family receptor alpha 1)
- GJA1 (gap junction protein alpha 1)
- GLI3 (GLI family zinc finger 3)
- GPRC5B (G protein-coupled receptor class C group 5 member B)
- GUCY1A2 (guanylate cyclase 1 soluble subunit alpha 2)
- HEY2 (hes related family bHLH transcription factor with YRPW motif 2)
- HSPB8 (heat shock protein family B (small) member 8)
- ID4 (inhibitor of DNA binding 4)
- IGFBP5 (insulin like growth factor binding protein 5)
- ISLR (immunoglobulin superfamily containing leucine rich repeat)
- KDR (kinase insert domain receptor)
- LDB2 (LIM domain binding 2)
- LIFR (LIF receptor subunit alpha)
- LMOD1 (leiomodin 1)
- LRP4 (LDL receptor related protein 4)
- MAP1B (microtubule associated protein 1B)
- MAPK10 (mitogen-activated protein kinase 10)
- MPDZ (multiple PDZ domain crumbs cell polarity complex component)
- MXRA5 (matrix remodeling associated 5)
- NES (nestin)
- NFASC (neurofascin)
- NOTCH3 (notch receptor 3)
- NTM (neurotrimin)
- NTRK2 (neurotrophic receptor tyrosine kinase 2)
- NTRK3 (neurotrophic receptor tyrosine kinase 3)
- PAMR1 (peptidase domain containing associated with muscle regeneration 1)
- PBX1 (PBX homeobox 1)
- PCDH18 (protocadherin 18)
- PCDH19 (protocadherin 19)
- PCDHB15 (protocadherin beta 15)
- PCDHB4 (protocadherin beta 4)
- PDGFRA (platelet derived growth factor receptor alpha)
- PDLIM3 (PDZ and LIM domain 3)
- PDZRN3 (PDZ domain containing ring finger 3)
- PHLDB1 (pleckstrin homology like domain family B member 1)
- PLPP3 (phospholipid phosphatase 3)
- PLPPR4 (phospholipid phosphatase related 4)
- POSTN (periostin)
- PRICKLE2 (prickle planar cell polarity protein 2)
- PRKG1 (protein kinase cGMP-dependent 1)
- PRRX1 (paired related homeobox 1)
- PTH1R (parathyroid hormone 1 receptor)
- PTN (pleiotrophin)
- PTPN21 (protein tyrosine phosphatase non-receptor type 21)
- PTPRD (protein tyrosine phosphatase receptor type D)
- PTPRG (protein tyrosine phosphatase receptor type G)
- RAMP2 (receptor activity modifying protein 2)
- RASL12 (RAS like family 12)
- RNF180 (ring finger protein 180)
- RUNX1T1 (RUNX1 partner transcriptional co-repressor 1)
- SEMA5A (semaphorin 5A)
- SEMA5B (semaphorin 5B)
- SEMA6D (semaphorin 6D)
- SLC6A1 (solute carrier family 6 member 1)
- SLIT2 (slit guidance ligand 2)
- SLIT3 (slit guidance ligand 3)
- SMOC2 (SPARC related modular calcium binding 2)
- SORBS1 (sorbin and SH3 domain containing 1)
- SPARCL1 (SPARC like 1)
- SULF1 (sulfatase 1)
- SVEP1 (sushi, von Willebrand factor type A, EGF and pentraxin domain containing 1)
- SYNDIG1 (synapse differentiation inducing 1)
- TCEAL7 (transcription elongation factor A like 7)
- THY1 (Thy-1 cell surface antigen)
- TMEM47 (transmembrane protein 47)
- TRIL (TLR4 interactor with leucine rich repeats)
- TSPAN11 (tetraspanin 11)
- ZNF423 (zinc finger protein 423)
